# lens fiber cell development

Organism: Homo sapiens
Source: Harmonizome dataset GO Biological Process Annotations 2023
Set type: biological process
Association: gene-biological process associations from curated gene annotations
Measurement: association by literature curation

The process whose specific outcome is the progression of a lens fiber cell over time, from its formation to the mature structure. Cell development does not include the steps involved in committing a cell to a lens fiber cell fate. A lens fiber cell is any of the elongated, tightly packed cells that make up the bulk of the mature lens in a camera-type eye. (Gene Ontology, GO_0070307)

Genes (8):
ABI2, ATF4, BFSP1, EPHA2, PROX1, WNT5B, WNT7A, WNT7B

Link: http://amigo.geneontology.org/amigo/term/GO_0070307
